mmu-miR-122
Mus musculus, Enrichr library TargetScan microRNA 2017

Set type: predicted targets of a microRNA
Resource: http://www.targetscan.org/

Genes (1923):
Nkain2, Sdk1, Alg10, IGSF22, Plac8, Tmem81, Srprb, Sufu, Pate3, Ttyh3, Mrps26, Mbnl3, Nfia, Smap1, Rasgrp4, Plpp5, Mpc2, Fbxl20, Gzma, Pcdhga11, Zic1, Ppard, Snx19, Foxp2, Shisa6,
Ttc9, Acvr1, Slc52a2, Zbtb45, Slc7a14, Cdpf1, Trim44, Scn4b, Cers5, Dnajc5, Gask1b, Gpsm3, Etv3l, Crispld2, Tmprss2, Igsf5, Mms22l, Senp2, Tnfaip1, Cxcl12, Luzp1, Nfat5, Sel1l3, Foxa1, Ppp1cc,
Sowahb, Gja3, Igf2, Dock3, Mllt1, Map1a, ZNF275, Atrn, Tmem63c, Rrp1b, Slc12a6, Cyb5r1, Lbx2, Brap, Foxo1, Hif3a, Hdac8, Hyal1, Slc46a3, Gpm6b, Hsf5, Kcnh1, Agbl4, Slc10a7, Cdc42bpb,
Pcdhga9, Tbc1d5, Serf2, Kdm2a, Lgi2, Tln2, Timm17a, Rfx2, Rbbp4, Mink1, Mri1, Six4, Ing5, Kctd15, Clic4, Pcyox1l, Mast3, Fgfr1op2, Tbc1d20, Abhd12, Frem2, Cpsf7, Mapt, Cdk5r1, Mpped1,
Garin4, Epb41l3, Gpc1, Trem1, Scd1, Adamts6, Spag5, Vgll3, Camkv, Atp6v0e, Cdc25a, Flad1, Pcdhgb4, Pnoc, Fstl4, Elovl1, Mlec, Megf11, Ier3ip1, Hr, S100a13, Prrt2, Napg, Zswim5, Cpeb4,
Krt83, Wdfy4, Ptpn14, Axl, Letm2, Zfp609, Cdc6, Asap1, Bdnf, Wdr86, Sox10, Alox12, Syn3, Tmcc1, Cxcr1, Arl2, Snrpd1, Amotl1, Ifi44l, Ets1, Grwd1, Spry2, Atp6v0a1, Vamp4, Kncn,
Cadm2, Ptpa, Dgat1, Srcin1, Fads2, Cab39, Srf, Serp1, ZNF747, Hoxd4, Epn2, Camk1, Tmem255a, Nhlh2, Bmp4, Csmd1, Klk10, Prickle2, Iqce, N4bp2l2, Ykt6, Gdnf, Jph1, Fuca2, Xylt1,
Tmc8, Agtrap, Ppm1h, Zmat3, Fam78a, Traf6, Fundc2, Fam20c, Ly6g6c, Wdr72, Dctn5, Zbtb1, Vti1a, Tspan7, Celsr3, Mllt3, Ankrd13c, Rrp7a, Fam217b, Snx27, Klhl20, Hnmt, Phactr2, Dnpep, B4galt1,
C10ORF55, Elp3, Mast4, Mynn, Atp2b2, Cisd3, Gipc3, Plscr3, Slc2a1, Atp11a, Zfp346, Angpt2, Psors1c2, Daam2, Cbl, Ccr2, Bnip1, Rnf150, Fam107a, Tmem47, Hspb7, Rfx1, Clec1a, Dnajc6, Cdk16,
Smarcc2, Csf2rb, Ankrd55, Ocln, Slu7, Gfi1b, Tll2, Acap2, Rbfox1, Gna12, Kcnq3, Zfp704, Rtn3, Plxnb2, Cdh12, Acvr2b, Rhoa, Rlim, Mroh6, Nde1, Tmem43, Lnpep, Camk4, Dclk2, CXORF40A,
Mef2d, Tpd52l2, Sobp, Setd3, KLK2, Zfyve28, Ccnl2, Kcne1, Dysf, Them6, Bckdk, Foxq1, Nup62cl, Fmo2, Prdm10, Galnt3, Smc1a, Ctdsp2, Ssr1, Stxbp4, Sumo1, Lzts2, Smu1, Nxph3, Pdgfrb,
Api5, Vps45, Psma5, Gskip, Mlxip, Nrarp, Insig1, Ccr9, Mylk2, Khk, Ccnd2, Slc12a5, Iffo1, Slc22a2, Smarcd1, Scn2a, Rad21, Nenf, Gtpbp1, Shisal1, Myh11, Papola, Kcns1, Tnrc6a, G6pc3,
Hjv, Aldoa, Calcr, C3ORF38, Kcnq5, C19ORF44, Arnt2, Slc18b1, Syt6, Il20, Lcmt2, Endou, Rbfox2, Pcbp2, Klhl14, Natd1, Ntrk2, Lbh, Pcdhga1, Cdh16, Foxe1, Gramd4, Nalf2, Phf24, Gnao1,
Klk13, Wwtr1, Zfp618, Rtn4, Peg10, Igfbp5, Ier3, Osmr, Ddr2, Mindy2, Efnb2, Top3b, Rcn1, Vav3, Cpxm2, Pank1, Gpc6, BAGE3, Gpr171, Ankrd54, Sar1b, Ahi1, Kdm4a, Pcdhga6, Lifr,
Arhgap25, Maf, Sparc, Dhx57, PAAF1, Kdm5b, Rab28, Dcc, Zfp740, Dhcr24, Mmab, Nap1l5, Sar1a, Adam10, Igsf9b, Osbpl6, Trank1, Aqp6, Slc39a2, Mecp2, Akr1d1, Slc38a2, Shroom2, Palm, Ubash3b,
Krt222, Irf6, Prpf31, Gabrp, Slc30a5, S2bpcox16, Ikzf4, Rimbp2, Chd5, Pcdhga8, Tnni1, Cxcr3, Vezt, Oxct1, Tril, Cux1, Vps50, BAGE5, Qars1, Gcgr, Zer1, Hlcs, Sema4b, Wfdc1, Actn1,
Ptar1, Gsk3b, Tnpo3, Mapk3, Apbb2, Ildr2, Chl1, Atg7, Dcp2, Galc, Cramp1, Mkln1, Dsg3, Map3k13, Lonrf2, Prelid2, Neurod4, Cltc, Hip1, Idh3g, ZNF839, Svop, Mturn, Pip4k2b, Tubd1,
KLLN, Morn4, Dbndd1, Ebf1, Pde7a, Mospd1, Pafah1b2, Wdr47, Cers6, Wdr77, Antxr1, Agpat3, Fam53b, Rragd, Sptbn1, Sptlc1, Coro2b, Apln, Slc11a1, Slc35f1, Pla2g2a, Cdc14a, Senp1, Tomm40l, Fgd1,
Kalrn, Ctnnd1, Slco5a1, Camk2b, Clybl, Slc38a1, Cbfa2t2, Sema6d, Ap3m1, Kat6a, Bach2, Cenpv, Eno4, Ina, Spata13, Glt8d2, Ccdc97, Nipal3, Lmx1b, Hs6st1, D630045J12Rik, Ubald1, Necap2, Fam110b, Htr5a,
Xrra1, P4ha1, Clpb, Scn3b, Pcdhga2, Rab1b, Lin52, Syp, Brms1l, Dhfr, Sun1, Syk, Zfp821, HIST1H2BO, Fer1l6, Mipol1, Bdh1, Syt11, Tspan5, Ammecr1, Orc2, Tlr3, Cd300lg, Neurod1, Lrp10,
Ano6, Exosc5, Unc5c, Adcyap1r1, Prr29, Nmt1, Stk24, Mapk4, Slfn5, C16ORF54, Them4, Cdc25b, Cux2, Tbrg1, Efemp1, Pln, Cldn5, Pfkm, Ikzf2, Lamp5, Acer3, Ache, Parva, Bcat2, Rad50,
Smad5, Zkscan8, Fam20b, Fn3krp, Ferd3l, Tomm22, Prdm13, Atrnl1, Shisa7, Csk, Kmt2a, Spen, Fbxl18, Fnbp1, Rbm33, Arhgap1, Csnk1e, Diaph2, Nalf1, Duox2, Fev, H2bc15, Sidt2, Arpp19, Plod1,
Mcur1, Rab11fip5, Snx17, Ovol1, Cdc42bpa, Slc25a27, Rab6b, Samd4, Adam22, Dok6, Onecut2, Ptprb, Sphk1, Zbtb44, Nkx3-1, Pik3r6, Avil, Xpr1, Grap, Icos, Maf1, Klf6, Nhlrc3, Rps6ka2, Tubb3,
Jdp2, Mpp2, Adgrl1, Khdrbs1, Kcna7, Foxf2, Grem2, Pear1, Pphln1, Irf4, Etf1, Trim14, Aldh18a1, Crat, Pcdhgb5, Peli2, Smad9, Pde6h, Mapre2, St6galnac2, Lrrc38, Nfkbiz, Piezo2, Nufip2, Bmp3,
Gipc1, Ppp1r9a, Ap1s1, Gpr55, Gprin3, Pagr1a, Fmn1, Tfcp2l1, Pygm, Gnpda2, ADSS, Vwa3a, Dusp3, Tmtc3, Septin8, Ncs1, Guca1b, Klkb1, PCDHGB3, Btbd7, Pak3, Gpr137b, Mamld1, Cd5, Syf2,
Atg2b, Me1, Stam2, Dnal1, Magt1, Akap13, Adra1a, Dcaf17, Mras, Rap2a, Rbak, Mdga1, Klhl31, Plcxd3, Adgrb2, Sprr2g, Etv6, Ralgapa1, Nktr, Limch1, Abcb9, Csgalnact2, Cdc42ep5, Ireb2, Ciita,
Cldn19, Tdrd1, Epha5, Cldn16, Bnip3l, Kcnn3, Tmem231, Fam180a, Stac, Bhlhe22, Ube2j2, Dnmbp, Atp2c2, Dlat, Smpd3, Stn1, Usf3, C1qtnf6, Far2, Krt20, Slx4, Tafa2, Glg1, Bak1, Itpripl2,
Taok1, Lynx1, Mapk8ip3, Shc3, Mfap3, Tagln2, Mapk1, Hs3st2, Satb2, Pde4a, Edc3, MCF2L2, Hhla1, Slc35a4, Snx5, Gdpd4, Ints6, Galnt1, Ddx60, Slc6a19, Nhlrc4, Itga2, Nrxn3, Nhej1, Purb,
Jup, Il17rd, Gpatch8, Arhgef7, Gramd2b, Adcy5, Zfp106, Kdsr, Fmnl2, Wfdc3, Furin, Nfasc, Rogdi, Fosl2, Tmem44, Xkr5, Icam4, Dido1, Pla2g4f, Camk2d, Rhobtb3, Gdf15, Dlx2, Sv2b, Dclk1,
Rac2, Epha10, Dph6, Lclat1, Zfp526, Mbd4, Slc4a1, Hnf1b, Tbx6, Brd2, Krt31, Dab2, Def8, Igf2bp1, Ihh, Man1a2, Stkld1, Atp6v1h, Bcar3, Lmo3, Snx18, C17ORF107, Dcun1d5, Hnrnpu, Unc5d,
SI, Krt23, Ralgps1, Exoc2, Rabgef1, Hvcn1, Tpd52, Rasal2, Exd2, Atp1b1, Slc15a1, Phospho1, Myo1e, Trpm8, Tmem233, Ncdn, Sav1, Ube2d1, Ddx21, Adcy1, Plgrkt, Mov10l1, Zyg11b, Srrm4, Ica1l,
C11ORF86, Dagla, Pxn, Cyb5rl, Ctxn2, Cd8a, Setbp1, S1pr3, ZNF189, Ypel2, C12ORF43, Tkfc, Tspan14, Ccdc149, Vash2, Nod2, Nrxn1, Atg9b, Prdm12, Foxi1, Ppp3r1, Ankrd12, Adrb2, Zbtb14, Stxbp5l,
Cul4b, Ngfr, Ankrd13b, Lsamp, Gorab, Pacsin2, Fzd1, Kctd5, Pcdhgc5, Stx6, Pxk, Nxpe3, Reep1, Serpine1, Samd12, Nlgn3, Cmtm3, Chchd3, Tprg1, Zdhhc15, Runx1t1, Hp1bp3, Klk12, Ston1, P2rx1,
Runx1, Abhd4, C1ORF162, Kcnk15, Ltb4r1, Pcdhga10, Thbs2, C16ORF70, Rnf144a, Pcdhgc3, Nacc2, Epha4, Dctd, Gpbar1, Diaph1, Elf1, Pknox2, Dpy19l1, ALPP, Hgf, Met, Tgfbr1, Anp32e, Ankrd13a, Gnpda1, Pgr,
B3gat1, Rce1, Camk1g, Cacng4, Styx, Ccdc69, Maml3, Pakap, Cbx2, Taf1, Sdhaf1, C17ORF62, Trp73, Nbea, Sox6, Foxp4, Armc10, Mtor, Adarb2, Ccnyl1, Patz1, Tnp2, Podxl, Usb1, Kif16b,
Pot1a, Mrps11, Eda, Mylip, KIAA0100, Casz1, Slc25a28, Cept1, Plxna4, Rnmt, Mrs2, Sost, Lypd6, Gpr45, Sertad2, Raver1, Sulf1, Pip5k1a, Naa16, Rtl5, L2hgdh, Sh3gl2, Dlg4, Ccdc40, Wdr13,
Gdf2, Wdtc1, Fosb, Elmo1, KIAA1324, Cyria, Vipas39, Kcna1, Capn1, Samd5, Klhl5, Stx16, Spef1, Cdh6, Hemk1, Cdr2l, Cbln1, Tgif2, Aifm2, Pcdhgb7, Sanbr, B4galnt1, Erlin2, Hydin, Ppp2r3a,
SLC2A14, Pgap3, S100pbp, Chic1, Snx31, Mical3, Tfdp2, Xkr4, Col18a1, Spata2, Pdcd11, Adamts17, Sacs, Aacs, Vps4a, Rbpms, Cd244a, Khnyn, Tmem154, Dcaf1, Havcr2, Lig4, H2bc8, Hcls1, Atp9a,
Cdsn, Slc41a1, Hmbs, Sult4a1, Hhat, Myo5a, H1f0, Cyth1, Jade1, Slc48a1, Pdk3, Eif4h, Rtn4rl1, Susd5, Phactr3, Synpo2, Lsm3, Ntng1, Ppp6c, Eefsec, Ccng1, Zbtb7c, Ntn1, Vrk3, Myadm,
Npas3, Pdzd4, Pax7, Txnl4a, Msi1, Rims3, Rora, Ldlrad2, Rtl6, Nr4a1, G3bp2, Bckdhb, Il1rap, Dnajc3, Fntb, Spire1, Rassf2, B3glct, Prrg2, Lamtor3, Phf2, Dr1, Klhdc8a, Myh7b, Negr1,
Il24, Sh3pxd2a, Mysm1, Nf2, Maged2, Sh3rf2, Pcdhgb1, Dlg2, Syt15, Lenep, Klf16, Has3, Rab3d, Capn5, Rps6ka6, Ndrg3, Sec16a, Dand5, Plp2, Mbl2, Hmg20a, Tdrkh, Bnc2, Ca10, Snai2,
Tmem125, Slc7a1, Hipk1, Get3, Xrcc5, Il6ra, Slc9a6, Zbtb41, Efcab14, Prkaa2, Ank3, Stim2, Pin4, ZNF213, Rfc3, Sspn, Ppp1r10, Wipi1, Cd84, Ptbp2, Gmfb, Gda, Rap1gds1, Jmjd6, Iscu,
Pdlim4, Dpy19l4, Mep1a, Sp7, Grk3, Mapre1, Glyatl3, Zxdc, Map3k2, Crhr1, Prkd3, Klc1, Zc3h7b, Plxna1, Astn1, Ddx6, Wnt5a, Rbmxl1, Zscan29, Runx2, Map6, Galnt13, Nell2, Fut8, Snx30,
Sys1, Krtap17-1, Drc11, Rps6kl1, Erc2, Pkig, Sbk1, Neto1, Pkia, Sort1, Spats2l, Csnk1g1, Rbm47, Sstr1, KIAA0355, Krt86, Plcb3, Zbtb3, Lzts1, Grhl3, Bag5, Cmtm4, Hpdl, Phf20, Acer2,
Fancd2os, Zfp827, Col2a1, Iqgap1, Map3k3, Etv5, Cdhr1, Faim, Ubtd1, Igf1r, Urm1, L3mbtl3, Tor3a, Alg9, Clic5, Ankrd34a, Abhd13, Cacul1, Cd320, Glis3, Atg12, Tmem50b, Hycc2, Slc6a20b, Foxl2,
Sarm1, Kif5b, Pcdhgb2, Gpr158, Satb1, ZNF764, Ahrr, Ggt5, Wnt5b, Lrrc14, Lcor, Foxo3, Bet1l, CYP2C18, Il13, Pax1, Cd2ap, Zfp3, Lin28b, Pcdhgb6, Tada1, Hoxc8, Disc1, Syt7, Slc11a2,
Tbc1d22b, Srsf10, Slc17a9, Hmcn1, Gde1, Pals1, Slc25a41, Fahd1, Sfmbt2, Hk3, Nucb1, Gpd2, Prnd, Vps41, Kcnb1, Dhx8, Foxn4, Gata4, Trim66, Dennd2b, Lrrk1, Cbx7, Sppl2b, Mllt10, Mycbp2,
Spata7, Ago1, Epb41l4b, Htr7, Gpcpd1, BAGE4, Slc1a2, Enpp5, Adat2, Clgn, Larp4b, Wasf2, Rfk, Ank, Igdcc4, Fads1, Ptbp3, Adra1d, Zfp865, Tbc1d10a, Vgll2, Fcf1, Rem2, Tacr1, Mib2,
Bcl7a, Galnt2, Ptges, Klhl3, Il16, Crhr2, Coa4, Supt7l, Atxn1l, Col5a1, Dnajc9, S1pr2, Itch, Slc52a3, Hand2, Rnf44, Apba1, Nacc1, Mtmr9, Cabp7, Rxra, Mark1, Tmem35b, Dab2ip, Egr2,
Csrnp3, Ctdspl2, Pcdhga5, Ralgapb, AU040320, Usp15, Wscd1, Treml4, BAGE2, Dennd4b, Meaf6, Tmem50a, Ralb, Sp2, Pfkfb4, C1ORF116, Fibcd1, Gfpt1, Insr, Fto, Fam170a, Sike1, Kcnip2, Sema3b, Brpf1,
Arl8b, C1ORF27, Abr, Vash1, Kif2a, Hes2, Rufy2, Tbc1d4, Klc2, Gpr180, Nkain1, Entrep2, Tbc1d13, Gpr3, Dgkg, Tmed3, Ttc28, Fip1l1, Iars2, Cdk19, Smyd4, Cyb5d1, Ncan, C10ORF105, Itga10,
Sgo1, Ctdspl, Cyth4, Polr2a, Cndp1, Marchf3, Taok3, Osbpl7, Gpr156, Ddx24, Pigv, Micu3, Esyt2, Micu1, Stmn2, Lyzl6, Kazn, Slc17a7, Ddah1, TRIM39-RPP21, Fbxo8, Dnajb12, Trim67, Ksr2, Leprot,
Prkcb, Tmem135, Pyroxd1, Cyyr1, Calb2, Rad23a, Prlr, Cit, Naaa, CHURC1-FNTB, Apool, Myorg, Chrnb2, Stx5a, ZNF248, Slc31a1, Aldh3a2, Tnfrsf11a, Amigo1, Pcdhga12, Akt3, Bcl11b, Prickle1, Tubb4a, Dsel,
Creb3l1, Eloa, Rc3h1, Strn, Pcdhgc4, Capstert, Polr1g, Wars2, Dffa, Cdc14b, Cdca4, Scara3, Susd6, Anks4b, Elfn2, N4bp3, Ctcf, Shank2, Nmnat2, Fbln1, H2bc7, Treml2, Riox2, Acbd3, Relb,
Ark2c, Mpl, Tcf4, Vangl2, Mocs1, Cyfip2, Wscd2, Pde5a, Cbx5, Slc22a15, Tex261, C12ORF76, Nap1l1, Grin3a, Stxbp5, Agpat1, Hsdl1, Pigs, Rhoq, Mtr, Tspan1, Setd7, Pcdhga4, Minar1, Sez6l,
Alpl, Usp38, Smyd5, Six3, Rprd1a, Peg3, Cldn7, Enkur, Gadd45b, Spns2, Wars1, Cs, Capza1, Bcdin3d, Tnip3, Thsd4, Slc75a1, Sptlc2, Rhobtb2, Tmem143, Ctdnep1, Tmem109, Prdm15, Foxred2, Clic1,
Tnrc6b, Zdhhc3, Pcdhga7, Lepr, Ms4a2, Bcas1, Pgm2l1, Noct, Fli1, Git1, Leprotl1, Neurl4, Zbtb47, Grm2, Lta, Tsnax, Wdr45b, Masp1, C6ORF223, Sestd1, Zc3h10, Nkx3-2, Pdlim7, Osm, Tti2,
Gmppa, Map3k12, Dio2, Abl2, Celf4, Ascl4, Cyp24a1, Qki, Ms4a15, Iffo2, Golph3l, Tcerg1l, Xiap, Agfg2, Cdc42se2, Dmbx1, Fmnl1, Zc3h4, Akain1, Sh2d4a, Chst13, Pkhd1l1, Cables1, Ago4, Zhx3,
Prss53, Helz, Gpr107, Specc1, Snx13, Lefty2, Ccnjl, Dmrt3, Baiap3, Zfp592, Usp46, Hdac4, Odf2l, Adgrg6, Ensa, Asph, Cox16, Slc6a4, Lzts3, Tmx1, Sorcs2, Sgpl1, Mgat4a, Atp1b4, Clns1a,
Tmem184b, Strada, Slc2a10, Ccbe1, Celf5, Kcnq4, Clasp2, Boc, Sgcb, Cdk6, Fkbp5, Ube2r2, Zfhx3, Npepps, Ssh1, Gdap1, Mknk2, Cpeb1, Sesn2, Slc8a1, Rnpep, Sema5a, Rxfp3, H2aj, Pcdhga3,
Ptpn7, Slc39a8, Eif5a2, Ccdc6, Tent4b, Wipf3, Pheta1, Timm22, Ankrd33b, Zbtb4, Scamp1, Myo15a, Adamts2, PRR34, Sox11, Asb4, Trp53i11, Zscan25, Fam117b, Afap1l1, Cdv3, Ift70b, Rassf4, Ncoa3, Frmpd2,
Ypel4, L3mbtl4, ZNF282, H13, Tgoln2, H2bc14, Nedd4l, Tnfrsf8, Rnf166, Flnb, Usp6nl, Irs2, Slc38a4, Ganc, Kctd13, Ddr1, Trim47, Tlk2, Yars1, Mtch2, Il12b, Snip1, Sdc2, Krt74, Spred2,
Tm2d2, Rfx5, Mavs, KIAA0408, Lrp8, Zbtb40, Adam11, Mex3d, Mtm1, Myo6, Nanos1, Mmp20, Cpa6, Nkx2-3, Phc3, Dock5, Rab3b, Nkd1, Ptdss2, Wdr33, Mycl, Sema5b, Zmiz1, Slc25a34, Zfp46,
Rftn2, Marveld1, Traf3ip2, Otx1, Tmem121, Vax1, Mars2, Vwa5b2, Naglu, Tbc1d10b, Gtf3c2, Unc13a, Rgs6, Olig2, Qsox2, Pkm, Arhgef12, Phf19, Vapb, Kmt2d, Drd5, Oaz1, Lamc1, Pcyt1b, Cpa4,
Prkci, Sft2d3, Dync2h1, Fcna, Adamts10, Cep104, KIAA0825, Mvb12b, Sik2, Jph2, Foxn3, Dlgap1, Polr1a, Klhl15, Ttc22, Mmp2, Ube2ql1, Ak2, Dennd5b, C7ORF61, Il2rb, Apobec4, Gtf3c4, Matr3, Pdgfb,
Arfip2, Map3k7cl, Mtf2, Rabl6, Tmem51, Ube2q2, Rell1, Haghl, Ptpn1, Hoxb5, Lpar1, Dnali1, Cog5, Ctbp1, Sap30bp, Lmtk2, Calml4, Igsf1, Ptpn20, Tmcc3, Rpp14, Slc9a1, Pik3c2b, Hddc2, Cacna1e,
Popdc1, Rasl10b, Lrrc15, Slc30a8, Nat8l, Ppp1r12a, Mtcl3, Txnrd2, Col9a3, Shisa9, Prpf40a, Kctd10, Wnt2, Kctd20, Akap14, Retreg3, Mageb10-ps, Mcph1, Mfsd11, Padi1, Sftpb, Cdh5, Slc2a3, Ehd3, Ankrd6,
Fzr1, Slc24a2, Dicer1, Vcam1, Ahcyl2, C1qtnf1, Tead1, Hipk2, Aph1a, Clec16a, Gnb1l, Dnase2a, Msn, Nav1, Trps1, Arl13b, Ltbp2, Septin1, Nsmf, Bmp8b, Ankef1, Dlgap2, Htr4, TDRD10, Cdk5r2,
Pgap1, Mprip, Hapln1, C16ORF58, Notch3, Bhlhe41, Wsb2, Cpd, Lcorl, Foxk2, Sptbn4, Pcdh7, Kmt5c, Trp53inp2, Pcdhb16, She, Fam131b, Rgl1, Plekhh2, Pax5, Nrcam, Rpp21, Kif1b, Wdr37, Txlna,
Tnip2, P2rx4, Pdpr, Prr5l, Ccdc32, Jmy, Mmgt1, NOTCH2NL, Cisd2, Trmt1l, Snx6, Frat1, Clrn1, Thumpd3, Pou6f1, Zbtb39, Msrb3, Arx, Rab35, Septin6, Atat1, B4galt2, Mims1, Calm3, Spata18,
Atxn3, Ppip5k1, Rcor1, Acacb, Atp2a2, Zic4, Sh2d5, Pmepa1, Atp7a, Gna13, Gas7, Sptlc3, Dync1li1, Brwd1, Rap1gap2, Dtx2, Atf7, Elavl3, Ralgapa2, Kctd3, Gabrr2, Fjx1, Idh3a, C1ORF21, Emp2,
Tsc22d3, Igf1, Pfkfb2, Stim1, Epo, Egr3, Zkscan2, Kctd17, Tmem185a, Cxcl11, H2bc6, Ldah, H2bc13, Col19a1, Cd247, Rab37, Mapk15, Trpc1, Xxylt1, Ap1ar, Gorasp1, Lypd5, Cplx2, Gng12, Trarg1,
Gys1, Sfxn1, Orai3, Zdhhc7, Slc16a2, Ppm1e, Plat, Ppm1k, Zfp689, Enah, Ndufc2, Tmem250, Gbf1, Inpp5k, Prkaca, Zfp697, Cmtr1, Fam219a, Slc1a5, Grin2d, Pxmp4, Vps8, Gse1, Tmem87a, Synpo,
Eif4e, Sult2b1, Crtac1, Lrat, Shprh, Pcdh10, Zcchc3, Cyp1b1, Itpr2, Arhgap26, Slc66a2, Abl1, Pacsin1, Nudcd3, Vps52, Pla2r1, Nfatc1, Tmem167, Nfam1, Kptn, Cyp4b1, Syt2, Aldh16a1, Cybrd1, Tns1,
Ogfod1, Plekhg2, Cdk14, Mr1, Prrx1, Tgfb1i1, Rnf38, Ndrg4, Dcdc2a, Evi5l, Appbp2, ZNF446, Slc30a2, Kctd11, Spry4, Gng2, Lama2, Rps6ka3, Il17re, Traf3, ZNF362, SETD9, Ino80d, Sorcs1, Arhgef10,
Zfp668, Ncaph2, Grhl2, Snn, Ca12, Faxc, Zzef1, Gatad2b, KIAA1211, LTO1, St6gal2, Slc4a3, Bcl2l2, Dok3, St18, Rasal3, Itsn1, Vamp3, Hif1an, Ptbp1, Isx, Tpm4, Asb1, Cyp11b1, Scfd2,
Erbb4, Polr3h, Sh2b3, Mbnl1, LINC00598, Fbxo44, Oaz2, Nlrc5, Ncam1, Tmem182, Wipi2, Shank3, Bace1, Sipa1l3, Il1rn, Dsc2, Prdm16, Ifng, Rpp25, Lrrc20, Plekhm3, Jakmip3
